Gene list: TLG1
Organism: Saccharomyces cerevisiae
Source: YeastEnrichr library PPI Hubs BioGRID 2018
Set type: interaction partners of the named gene

Genes (53):
- VPS53 (Vps53p)
- GCS1 (GTPase-activating protein GCS1)
- SED5 (t-SNARE syntaxin)
- VPS54 (Vps54p)
- PUF3 (mRNA-binding protein PUF3)
- NYV1 (Nyv1p)
- STE50 (Ste50p)
- SEC23 (GTPase-activating protein SEC23)
- SEC17 (alpha-soluble NSF attachment protein SEC17)
- SEC22 (SNAP receptor SEC22)
- SEC13 (GTPase-activating protein SEC13)
- VPS45 (Vps45p)
- BUD27 (prefoldin-like protein)
- VAM3 (SNAP receptor VAM3)
- SEC9 (Sec9p)
- TPK1 (cAMP-dependent protein kinase catalytic subunit TPK1)
- VPS30 (beclin 1)
- SIT4 (type 2A-related serine/threonine-protein phosphatase SIT4)
- BTN2 (Btn2p)
- SNC2 (SNAP receptor SNC2)
- PSG1 (Psg1p)
- VPS34 (phosphatidylinositol 3-kinase VPS34)
- BDF1 (chromatin-binding protein BDF1)
- TLG1 (Tlg1p)
- SLF1 (Slf1p)
- RSP5 (NEDD4 family E3 ubiquitin-protein ligase)
- ATG9 (autophagy protein ATG9)
- VPS52 (Vps52p)
- IFA38 (ketoreductase)
- CHM7 (phosphatidic acid-binding protein CHM7)
- FPS1 (Fps1p)
- CDC3 (septin CDC3)
- CCR4 (CCR4-NOT core exoribonuclease subunit CCR4)
- SEC24 (COPII subunit SEC24)
- DDI1 (Ddi1p)
- PEP12 (SNAP receptor PEP12)
- HMS2 (Hms2p)
- DHH1 (DExD/H-box ATP-dependent RNA helicase DHH1)
- SNC1 (SNAP receptor SNC1)
- RPT5 (proteasome regulatory particle base subunit RPT5)
- NIP100 (Nip100p)
- NDL1 (Ndl1p)
- YKT6 (palmitoyltransferase YKT6)
- ATG23 (Atg23p)
- AXL2 (Axl2p)
- VPS51 (Vps51p)
- VTI1 (v-SNARE protein VTI1)
- CHS5 (Chs5p)
- NAB2 (mRNA-binding protein NAB2)
- TLG2 (t-SNARE syntaxin TLG2)
- MPT5 (Mpt5p)
- SSB2 (Hsp70 family ATPase SSB2)
- SNQ2 (ATP-binding cassette transporter SNQ2)
